Organism: Homo sapiens
Source: Harmonizome dataset Reactome Pathways 2024
Set type: pathway
Association: protein-pathway associations from curated pathways
Measurement: association by literature curation

Genes (20):
- FIS1 (fission, mitochondrial 1)
- PEX2 (peroxisomal biogenesis factor 2)
- PXMP2 (peroxisomal membrane protein 2)
- ABCD1 (ATP binding cassette subfamily D member 1)
- ACBD5 (acyl-CoA binding domain containing 5)
- PEX19 (peroxisomal biogenesis factor 19)
- SLC25A17 (solute carrier family 25 member 17)
- ABCD2 (ATP binding cassette subfamily D member 2)
- GDAP1 (ganglioside induced differentiation associated protein 1)
- ABCD3 (ATP binding cassette subfamily D member 3)
- ALDH3A2 (aldehyde dehydrogenase 3 family member A2)
- ATAD1 (ATPase family AAA domain containing 1)
- PEX13 (peroxisomal biogenesis factor 13)
- PEX11B (peroxisomal biogenesis factor 11 beta)
- PEX14 (peroxisomal biogenesis factor 14)
- PEX12 (peroxisomal biogenesis factor 12)
- PEX3 (peroxisomal biogenesis factor 3)
- PXMP4 (peroxisomal membrane protein 4)
- PEX26 (peroxisomal biogenesis factor 26)
- PEX16 (peroxisomal biogenesis factor 16)

Gene set: Class I peroxisomal membrane protein import
Link: https://reactome.org/PathwayBrowser/#/R-HSA-9603798
